# superpathway of allantoin degradation in yeast

Organism: Saccharomyces cerevisiae
Source: YeastCyc, ConsensusPathDB

Genes (4):
DAL3, DAL2, DAL1, DUR12
